congenital myopathy 23
Danio rerio, Alliance of Genome Resources disease annotations

A congenital myopathy that has material basis in heterozygous mutation in the TPM2 gene on chromosome 9p13.

Identifier: DOID:0110932
Synonyms: CAP myopathy, TPM2-related; CMYO23; NEM4; nemaline myopathy 4; nemaline myopathy 4, autosomal dominant; nemaline myopathy caused by mutation in the tropomyosin 2 gene
Parent terms: is a autosomal dominant disease; is a congenital myopathy
Evidence codes: IEA electronic annotation

Associated genes (1):
- tpm2 (tropomyosin 2 (beta)): implicated via orthology, IEA based on TPM2 (Hsa)
